Organism: Homo sapiens
Source: CellMarker 2.0
Tissue: Undefined
Condition: Chronic Lymphocytic Leukemia

Marker genes (3):
- CD19 (CD19 molecule): review (PMID 33774181)
- CD5 (CD5 molecule): review (PMID 33774181)
- FCER2 (Fc epsilon receptor II): reported as CD23; review (PMID 33774181)

Cell type: B cell, Undefined, Chronic Lymphocytic Leukemia
Cell Ontology: CL:0000236
Papers: Properties of FDA-approved small molecule phosphatidylinositol 3-kinase inhibitors prescribed for the treatment of malignancies. Pharmacological research 2021 (PMID 33774181)
